Organism: Candidozyma auris
Source: Gene Ontology annotations
Aspect: biological process
Evidence codes: IEA electronic annotation

Genes annotated directly: acts upstream of or within, IEA (5):
B9J08_000970, B9J08_003034, B9J08_003220, B9J08_004078, B9J08_004499

GO term: cytoplasmic microtubule organization
A process that is carried out at the cellular level which results in the assembly, arrangement of constituent parts, or disassembly of structures formed of microtubules and associated proteins in the cytoplasm of a cell.
Identifier: GO:0031122
Synonyms: cytoplasmic microtubule organisation
Parent terms: is a microtubule cytoskeleton organization; is a supramolecular fiber organization
